# Skull Fractures

Organism: Rattus norvegicus
Source: Rat Genome Database disease ontology annotations
Evidence codes: IMP mutant phenotype; ISO sequence orthology

Fractures of the skull which may result from penetrating or nonpenetrating head injuries or rarely BONE DISEASES (see also FRACTURES, SPONTANEOUS). Skull fractures may be classified by location (e.g., SKULL FRACTURE, BASILAR), radiographic appearance (e.g., linear), or based upon cranial integrity (e.g., SKULL FRACTURE, DEPRESSED).

Genes annotated directly (3):
- Bmp4 (bone morphogenetic protein 4): treatment, ISO PMID:16332232
- Igf1 (insulin-like growth factor 1): ISO PMID:12002507
- Tmem18 (transmembrane protein 18): ameliorates, IMP PMID:31288024

Further genes annotated to more specific terms (2):
Ihh, Cited2

Identifier: DOID:9002209
Synonyms: Linear Skull Fracture; Linear Skull Fractures; Non Depressed Skull Fracture; Non-Depressed Skull Fractures; Skull Fracture
Parent terms: is a Bone Fractures; is a Craniocerebral Trauma
Child terms with annotated genes: Jaw Fractures (2)
